GO term: sinoatrial node cell development
Species: Homo sapiens
Database: Gene Ontology annotations
Description: The process whose specific outcome is the progression of a sinoatrial (SA) node cell over time, from its formation to the mature state. SA node cells are pacemaker cells that are found in the sinoatrial node.
Identifier: GO:0060931
Synonyms: SA node cell development; SAN cell development
Parent terms: is a cardiac pacemaker cell development; part of sinoatrial node cell differentiation
Aspect: biological process
Evidence codes: IDA direct assay; IEA electronic annotation; IMP mutant phenotype; ISS sequence or structural similarity

Genes annotated directly (4):
- ISL1 (ISL LIM homeobox 1): involved in, ISS; IEA
- SHOX2 (SHOX homeobox 2): involved in, ISS; IEA
- TBX18 (T-box transcription factor 18): involved in, IMP PMID:23242162
- TBX3 (T-box transcription factor 3): involved in, IDA PMID:22130515
